Pathway: adenine and adenosine salvage I
Species: Homo sapiens
Database: Biocyc, Enrichment Map gene sets
Identifier: P121-PWY

Genes (1):
APRT
